# T CELL RECEPTOR COMPLEX

Organism: Homo sapiens
Source: Enrichr library COMPARTMENTS Curated 2025
Set type: proteins located in a subcellular compartment
Resource: https://compartments.jensenlab.org/Search

Genes (10):
- CD247 (CD247 molecule)
- CD3D (CD3 delta subunit of T-cell receptor complex)
- CD3E (CD3 epsilon subunit of T-cell receptor complex)
- CD4 (CD4 molecule)
- CD8A (CD8 subunit alpha)
- CD8B (CD8 subunit beta)
- SYK (spleen associated tyrosine kinase)
- TARP (TCR gamma alternate reading frame protein)
- TRAT1 (T cell receptor associated transmembrane adaptor 1)
- ZAP70 (zeta chain of T cell receptor associated protein kinase 70)
